Phenotype: muscle cell of abdominal 6 dorsal oblique muscle 4
Species: Drosophila melanogaster
Database: FlyBase phenotype annotations (phenotypic class, or the anatomical structure affected)
Description: Any muscle cell (FBbt:00005074) that is part of some abdominal 6 dorsal oblique muscle 4 (FBbt:00058684).
Identifier: FBbt:00000877
Synonyms: A6 DO4 cell
Parent terms: is a muscle cell of A1-7 dorsal oblique muscle 4; is a abdominal 6 dorsal oblique muscle cell; part of abdominal 6 dorsal oblique muscle 4

Genes whose perturbation gives this phenotype (2):
- rho (rhomboid): rho<5> PMID:2110920
- insc (inscuteable): insc<P8> PMID:7615665
